Organism: Homo sapiens
Source: DisGeNET, curated associations
Class: Disease or Syndrome

Associated genes (7):
- GRN (granulin precursor): score 0.90; CTD, GENOMICS_ENGLAND; 3 papers
- MAPT (microtubule associated protein tau): score 0.80; CTD, GENOMICS_ENGLAND, UNIPROT; 27 papers
- PSEN1 (presenilin 1): score 0.80; CTD, GENOMICS_ENGLAND, UNIPROT; 5 papers
- TARDBP (TAR DNA binding protein): score 0.70; GENOMICS_ENGLAND; 2 papers
- CHMP2B (charged multivesicular body protein 2B): score 0.70; CTD, GENOMICS_ENGLAND; 2 papers
- TREM2 (triggering receptor expressed on myeloid cells 2): score 0.50; GENOMICS_ENGLAND; 1 papers
- C9orf72 (C9orf72-SMCR8 complex subunit): score 0.50; GENOMICS_ENGLAND; 2 papers

Disease: Frontotemporal dementia
UMLS: C0338451
